Organism: Homo sapiens
Source: miEAA, miRTarBase mature

microRNAs (5):
hsa-miR-148b-3p, hsa-miR-132-3p, hsa-miR-122-5p, hsa-miR-335-5p, hsa-miR-10a-5p

microRNA set: LCA5
